Transcription factor: ZNF133 (zinc finger protein 133)
Species: Homo sapiens
Database: ChEA3, GTEx co-expression library
Content: the 300 genes whose expression follows the factor's most closely across GTEx samples

Co-expressed genes (300):
ZNF767P, AFG3L1P, SNRNP70, PLA2G4B, POGZ, PRPF39, ANKS3, TUBGCP6, TSC1, CROCCP3, HSF4, GTF3C5, CCNL2, ZNF248, ZNF692, LUC7L3, OSGEP, RIC3, ZNF875, HINFP, MZF1, RBM10, CIRBP, ING5, E4F1,
C1orf35, MATCAP1, ERCC3, DPH7, EME2, ZNF418, PRKRIP1, TSC2, NEIL1, HECTD4, CENPT, NEURL4, INTS11, HPS4, RBM4B, CXXC1, CROCC, ZNF793, SLC25A27, L3MBTL1, TNFRSF25, WDR33, PNISR, ZNF493, ZNF862,
MUTYH, ZNF251, ACAP3, MTERF4, LINC02210, TMEM120B, ULK3, ZNF37BP, NISCH, MAPK8IP3, ABCC10, GOLGA8A, SH2B1, ANKZF1, ZNF662, LINC01089, DMAP1, MRNIP, PAXIP1-DT, ING4, THOC1, LUC7L, PPIP5K1, WDR59, BRF1,
ZNF250, DDX51, DDX56, ZNF638, ZNF334, AGAP6, UNK, ZNF517, UBAP1L, PRMT7, PPP1R3E, DOP1A, FCSK, ZNF528, ZNF83, RBM5, ZNF182, UCKL1, HCN3, NPIPA1, CARMIL3, RAD51-AS1, NPDC1, PLEKHG5, GIGYF1,
ATN1, DTX3, CTBP1, ZNF211, CLK4, RXRB, RHOT2, TLE2, MORN1, LINC01772, ZNF140, SYNE4, RGS11, NSUN5P1, ZNF540, PIDD1, ZNF549, CERS5, AP1G2, QTRT1, IP6K2, PRR12, ATG4B, ANKS6, ZNF337,
WBP1, ARVCF, ZSCAN26, XKR7, TNRC6A, MAP3K12, TTC28-AS1, ZNF512B, TMC2, BRICD5, NDUFA6-DT, UBN2, PAXBP1, KAT2A, RING1, ZNF605, STRCP1, PRRT2, USP21, TIA1, SPOUT1, SS18L1, TMEM266, C2CD5, FGF17,
NTN5, TELO2, ENDOV, RTEL1, PTPN23, DDX17, ZNF439, AKAP8L, ZNF785, SHF, TFAP2E, PLXNA3, PKD1, RBFADN, STX16, MCF2L, MXD4, ZNF7, CDRT4, FAAP100, ZNF135, HNRNPA1L2, MKRN7P, CROCCP2, LENG8,
MTCL2, MADD, MAU2, MIB2, MAMDC4, SRSF5, ZNF732, KMT5B, RUSC1, GPRASP1, WSCD2, CAPRIN2, AMT, GRIPAP1, PPP1R37, DFFB, ZNF30, TMEM145, ZNF606, STRC, DPH1, MELTF-AS1, NUMA1, ZNF74, MTCL1,
ZNF789, SFI1, PRPF3, TRMT9B, SRRM3, COQ4, PLCH2, IDUA, ZNF497, C20orf204, DVL2, ZNF157, TARBP2, ZNF781, ZNF780B, CELSR3, SUN1, KHDC4, TRIM52, PCGF3, MTERF2, ZBED8, GRM4, GPR148, SH3GLB2,
PRR35, TBC1D20, TARBP1, MICAL3, C10orf95-AS1, SETD5, SEC31B, EZH1, ZNF205, CNPY1, KCNK9, CDAN1, POU6F1, BARHL2, RPAP2, CCNP, R3HDM2, PDE6C, CACNA1A, ZFP2, CDK5RAP3, TRIM3, PAN2, USP20, NME3,
VPS53, SAFB2, VSX1, CKMT1B, FBXO44, EN2, AKT2, PCNX2, RBFOX2, PCDHA2, NYNRIN, GNB3, PAK2, CBLN3, NINL, PRRC2B, CBLN1, SLC35F4, LAS1L, CELF1, MSANTD2, LEMD2, KCNAB3, FAT2, CEP95,
JMJD7, ZIC4, GRM6, EXOSC10, METTL3, LTO1, FLYWCH1, MTA1, PLCG1, UNCX, KDM4C, ZNF419, CC2D1A, NEUROD1, LINC00304, MIR124-1HG, GGT7, ABCC8, ZIC2, VARS2, HID1, DMTF1, CLK2, MYT1, SPIN3
